# Elastosis perforans serpiginosa

Organism: Homo sapiens
Source: Enrichr library DisGeNET
Set type: genes associated with a disease
Resource: https://www.disgenet.org

Genes (23):
LEP COMT MAOB DISC1 TLR4 INSR PDPN CCN2 RGS2 CYP2D6 VEGFA MYH9 ELN MTOR TGFB1 COL1A1 DRD3 NFKB1 DRD2 RBP4 CYP4F3 SLC3A2 SLC6A3
